Yellow fever virus isolate Uganda/A7094A4/1948: curated Gene Ontology annotations
Source: UniProt-GOA
Evidence codes: ISS sequence or structural similarity

extracellular region (cellular component, GO:0005576)
- Q1X880 (Genome polyprotein): located in, ISS

host cell cytoplasm (cellular component, GO:0030430)
- Q1X880: located in, ISS

host cell endoplasmic reticulum membrane (cellular component, GO:0044167)
- Q1X880: located in, ISS

host cell nucleus (cellular component, GO:0042025)
- Q1X880: located in, ISS

virion membrane (cellular component, GO:0055036)
- Q1X880: located in, ISS
